Gene set: cellular response to oxidative stress (GO:0034599)
Species: Caenorhabditis elegans
Database: WormEnrichr library GO Biological Process GeneRIF Predicted zscore
Set type: genes predicted for the term from their co-expression with genes already linked to it

Genes (200):
met-2, F55A3.2, Y61A9LA.12, C09D4.4, fbxc-43, bath-7, pigq-1, T23D8.3, F48E8.3, mlst-8, eri-1, ztf-17, sir-2.4, dnj-8, B0511.6, C36E8.4, adss-1, Y71G10AR.4, lpd-7, frm-10, ddb-1, vars-1, nhr-20, F56D1.1, nhr-71,
ttc-17, rpi-2, catp-6, nra-1, mnk-1, vps-8, pek-1, smg-3, elpc-4, abcf-2, F46C5.1, fbxa-10, dars-2, F45F2.9, K03H1.11, nhr-154, byn-1, mak-1, F55A11.4, F25H2.7, dnj-5, nobh-1, C18H2.2, ocrl-1, snpc-1.4,
nprl-3, npr-14, fbxl-3, xrep-4, vps-16, lias-1, T28H10.1, C34C12.1, gei-17, fbxl-1, mtm-1, efk-1, M01H9.3, T04C9.1, fbxa-193, tbc-9, D1007.10, F25B5.5, F25H2.12, F58D5.9, fbxa-198, F59E12.6, fbxa-117, dgk-4, eng-1,
F25B4.7, T26A5.6, Y32H12A.7, duo-2, nhr-96, R11D1.1, mtk-1, mstr-1, aap-1, fbxa-95, Y49A3A.3, K06B9.4, M03D4.5, daf-5, tag-151, exos-9, nte-1, F42A6.6, K03B4.1, fbxa-94, nhr-4, T05C3.2, lst-6, F55A3.7, K05C4.5,
R107.5, ari-2, tasp-1, mml-1, T05C12.8, tgt-1, F46F11.1, vps-51, W06A11.4, wdr-23, pitr-1, Y57A10A.4, C03E10.3, puf-12, cyk-3, coq-2, cua-1, F09E5.10, F46B6.4, bath-15, Y43B11AR.3, bath-11, coa-6, T28B11.1, C25H3.7,
acr-5, gro-1, osm-3, nmad-1, T14B4.1, C16C8.21, C28H8.3, F41H10.4, srbc-58, C16A3.6, pde-2, rde-3, C27F2.7, nhr-18, ikke-1, ztf-7, nhr-88, F53E4.1, clh-6, lars-1, B0336.7, tif-1A, D1054.5, rde-1, wdr-83,
ngp-1, osgn-1, T07F8.1, F44G4.1, T25G3.3, F53F4.11, R05D3.12, atl-1, bath-14, nog-1, M162.9, ipla-6, fask-1, F43E2.1, rtel-1, Y71H2B.11, mspn-1, K10C3.5, Y47H9C.9, C30G12.6, mef-2, fbxa-203, imp-3, dohh-1, C34B4.2,
B0495.5, F52C6.3, hrdl-1, tbce-1, rrf-3, acl-11, fzo-1, efr-3, Y105C5A.21, nol-9, nrde-1, srz-4, R144.13, fbxa-118, pho-5, phka-1, rrf-2, F32B5.6, micu-3, daf-4, T16H12.3, polq-1, catp-8, mtm-6, usp-46
